GO term: endosome to lysosome transport
Species: Sus scrofa
Database: Gene Ontology annotations
Description: The directed movement of substances from endosomes to lysosomes.
Identifier: GO:0008333
Parent terms: is a lysosomal transport; is a vesicle-mediated transport
Child terms with annotated genes: endosome to lysosome transport via multivesicular body sorting pathway (5); endosome to lysosome transport of low-density lipoprotein particle (1); neurotransmitter receptor transport, postsynaptic endosome to lysosome (1)
Aspect: biological process
Evidence codes: IBA biological aspect of ancestor; IEA electronic annotation

Genes annotated directly (3):
- RAB7B (RAB7B, member RAS oncogene family): involved in, IBA
- RAB32 (RAB32, member RAS oncogene family): involved in, IBA
- PLEKHF2 (pleckstrin homology and FYVE domain containing 2): involved in, IBA

Genes annotated directly: involved in, IBA; IEA (6):
FHIP1B, VAMP7, DENND3, SNX16, MGRN1, VPS18

Genes annotated directly: involved in, IEA (13):
MTM1, BECN2, VPS16, TRAK1, AKTIP, VIPAS39, DTX3L, EPG5, SCYL2, BIN1, RILP, HOOK2, GPRASP1

Further genes annotated to more specific terms (7):
AP3D1, MVB12A, RUFY4, TPCN2, UBXN6, VCP, VPS4B
